# [D]Sleep disturbances (& [hypersomnia] or [insomnia])

Organism: Homo sapiens
Source: DisGeNET, all sources
Class: Sign or Symptom

Score below 0.1, mostly text-mined (69):
CLOCK HCRT APOE IL6 SLC6A4 PER3 BMAL1 CRP LRP2 MECP2 MCF2L PDSS2 AHR ALDH2 AVP AVPR1A BCHE BDNF CA1 CACNA1C CDR1 COMT CST3 DRD1 DRD3
DRD4 SLC29A1 FMR1 GAD1 GC GNAO1 NR3C1 HLA-DQB1 HLA-DQB2 IDS IGF1 EIF6 KCNJ11 SMCP MEIS1 MTNR1B P2RX7 PAX6 PLXNA2 ATXN1 SCN1A SLC2A1 SLC6A3 SNCA CDKL5
TPI1 ARHGEF5 TIMELESS KAT5 PSIP1 SATB2 ATXN10 HAVCR1 REM1 NLGN3 SIAE MOCOS ZC4H2 NPDC1 LRRK2 COPD NPS SNORD116@ PTLS

UMLS: C0947785
